Organism: Mus musculus
Source: Alliance of Genome Resources curated wild-type expression (part 5 of 10)
Aspect: anatomical structure

Genes expressed here, continued:
- Grk2: (TS28, RNA in situ) PMID:16602821; (TS23, RNA in situ) PMID:16602821
- Grk3: (TS23, RNA in situ) PMID:16602821; (TS28, RNA in situ) PMID:16602821
- Grk5: (TS28, knock-in reporter)
- Grm1 (glutamate receptor, metabotropic 1): (TS28, knock-in reporter); (TS23, RNA in situ) PMID:16602821; 1 more
- Grm3 (glutamate receptor, metabotropic 3): (TS22, RNA in situ) PMID:14681479; (TS22, RNA in situ) PMID:17953485; 4 more
- Grm4: (TS23, RNA in situ) PMID:16602821; (TS28, RNA in situ) PMID:16602821
- Grm5: (TS28, RNA in situ) PMID:16602821; (TS23, RNA in situ) PMID:16602821
- Grm7: (TS28, knock-in reporter); (TS24, immunohistochemistry) PMID:25047565
- Grm8: (TS28, RNA in situ) PMID:16602821; (TS23, RNA in situ) PMID:16602821; 1 more
- Grn: (TS28, western) PMID:20737593
- Grp: (TS22, RNA in situ) PMID:14681479
- Grsf1: (TS27, RNA in situ) PMID:16033648
- Grtp1: (TS23, RNA in situ) PMID:16602821; (TS28, RNA in situ) PMID:16602821
- Gsc2: (TS23, RNA in situ) PMID:16602821; (TS28, RNA in situ) PMID:16602821
- Gsdme: (TS28, RT-PCR)
- Gsk3a: (TS28, RNA in situ) PMID:16602821; (TS23, RNA in situ) PMID:16602821
- Gsk3b: (TS28, RNA in situ) PMID:16602821; (TS28, western) PMID:12065620; 3 more
- Gsn: (TS28, RNA in situ) PMID:16602821; (TS23, RNA in situ) PMID:16602821
- Gss: (TS22, RNA in situ) PMID:14681479
- Gsta1: (TS22, RNA in situ) PMID:14681479
- Gsta13: (TS22, RNA in situ) PMID:14681479
- Gsta2: (TS22, RNA in situ) PMID:14681479
- Gsta4: (TS22, RNA in situ) PMID:14681479
- Gstm2 (glutathione S-transferase, mu 2): (TS22, RNA in situ) PMID:14681479; (TS23, RNA in situ) PMID:16602821; 1 more
- Gstm5 (glutathione S-transferase, mu 5): (TS22, RNA in situ) PMID:14681479
- Gstm7: (TS28, RNA in situ) PMID:16602821; (TS23, RNA in situ) PMID:16602821
- Gsto2: (TS22, RNA in situ) PMID:14681479
- Gstp1: (TS28, RNA in situ) PMID:16602821; (TS22, RNA in situ) PMID:14681479; 1 more
- Gstt2: (TS28, RT-PCR)
- Gstz1: (TS22, RNA in situ) PMID:14681479
- Gsx1: (TS22, RNA in situ) PMID:14681479; (TS28, RT-PCR)
- Gtf2e1: (TS22, RNA in situ) PMID:14681479
- Gtf2h2: (TS22, RNA in situ) PMID:14681479
- Gtf3c2 (general transcription factor IIIC, polypeptide 2, beta): (TS22, RNA in situ) PMID:14681479
- Gtpbp2: (TS23, RNA in situ) PMID:16602821; (TS28, RNA in situ) PMID:16602821; 1 more
- Guca1a (guanylate cyclase activator 1a (retina)): (TS23, RNA in situ) PMID:16602821; (TS28, RNA in situ) PMID:16602821
- Gucy1a1: (TS22, RNA in situ) PMID:14681479
- Gucy1b1: (TS22, RNA in situ) PMID:14681479
- Guk1: (TS22, RNA in situ) PMID:14681479
- Gulo: (TS22, RNA in situ) PMID:14681479
- Gusb: (TS22, RNA in situ) PMID:14681479
- Gyg1: (TS22, RNA in situ) PMID:14681479; (TS28, knock-in reporter) PMID:24194600
- Gys1 (glycogen synthase 1, muscle): (TS22, RNA in situ) PMID:14681479
- Gzmk: (TS28, RT-PCR) PMID:10407175; (TS27, RNA in situ) PMID:10407175; 2 more
- H13: (TS28, RNA in situ) PMID:12972007; (TS28, RNA in situ) PMID:16730383
- H1f0: (TS28, immunohistochemistry) PMID:28766996
- H1f10: (TS28, knock-in reporter) PMID:24194600; (TS28, immunohistochemistry) PMID:28766996
- H2-Aa: (TS28, RNA in situ) PMID:16602821; (TS23, RNA in situ) PMID:16602821
- H2-D1: (TS28, RT-PCR)
- H2-DMa: (TS28, RT-PCR)
- H2-DMb1: (TS28, RT-PCR)
- H2-M3: (TS27, RNA in situ) PMID:26040564; (TS28, RNA in situ) PMID:26040564; 1 more
- H2-Q1: (TS28, RNA in situ) PMID:26040564
- H2-T22: (TS28, RNA in situ) PMID:26040564
- H2bc4 (H2B clustered histone 4): (TS22, RNA in situ) PMID:14681479
- H3f3b: (TS28, RNA in situ) PMID:15226823
- Habp4: (TS28, RNA in situ) PMID:16602821; (TS23, RNA in situ) PMID:16602821
- Hacd3: (TS23, RNA in situ) PMID:16602821; (TS28, RNA in situ) PMID:16602821
- Hacd4: (TS23, RNA in situ) PMID:16602821; (TS28, RNA in situ) PMID:16602821
- Hace1: (TS23, RNA in situ) PMID:16602821; (TS28, RNA in situ) PMID:16602821
- Hacl1: (TS23, RNA in situ) PMID:16602821; (TS28, RNA in situ) PMID:16602821
- Hadh: (TS28, RT-PCR)
- Hadha (hydroxyacyl-CoA dehydrogenase trifunctional multienzyme complex subunit alpha): (TS22, RNA in situ) PMID:14681479
- Hagh: (TS22, RNA in situ) PMID:14681479
- Hand1: (TS22, RNA in situ) PMID:14681479
- Hap1: (TS22, RNA in situ) PMID:14681479
- Hapln1: (TS28, knock-in reporter) PMID:24194600
- Hars1: (TS22, RNA in situ) PMID:14681479; (TS28, RT-PCR)
- Has2: (TS22, RNA in situ) PMID:14681479
- Has3: (TS28, knock-in reporter) PMID:24194600
- Haus6: (TS22, RNA in situ) PMID:14681479
- Hbb-bs: (TS28, RNA in situ) PMID:16602821; (TS23, RNA in situ) PMID:16602821
- Hbp1: (TS23, RNA in situ) PMID:21267068; (TS28, RNA in situ) PMID:15226823
- Hccs: (TS28, RT-PCR)
- Hcfc2: (TS23, RNA in situ) PMID:16602821; (TS28, RNA in situ) PMID:16602821
- Hcn1: (TS26, RT-PCR) PMID:34429357; (TS28, RT-PCR) PMID:34429357; 4 more
- Hcn2: (TS22, immunohistochemistry) PMID:25761792; (TS26, RT-PCR) PMID:34429357; 4 more
- Hcn3: (TS26, RT-PCR) PMID:34429357; (TS23, RT-PCR) PMID:34429357; 1 more
- Hcn4 (hyperpolarization-activated, cyclic nucleotide-gated K+ 4): (TS27, immunohistochemistry) PMID:25761792; (TS26, RT-PCR) PMID:34429357; 3 more
- Hcrt: (TS28, RNA in situ) PMID:16602821; (TS23, RNA in situ) PMID:16602821
- Hdac1: (TS23, RNA in situ) PMID:16602821; (TS28, immunohistochemistry) PMID:18651664; 2 more
- Hdac10 (histone deacetylase 10): (TS28, RNA in situ) PMID:16602821; (TS28, knock-in reporter) PMID:24194600; 1 more
- Hdac2: (TS23, RNA in situ) PMID:16602821; (TS28, RNA in situ) PMID:16602821; 1 more
- Hdac3: (TS28, RNA in situ) PMID:16602821; (TS23, RNA in situ) PMID:16602821
- Hdac5: (TS28, RNA in situ) PMID:16602821; (TS23, RNA in situ) PMID:16602821
- Hdac6: (TS23, RNA in situ) PMID:16602821; (TS28, RNA in situ) PMID:16602821
- Hddc3: (TS23, RNA in situ) PMID:16602821; (TS28, RNA in situ) PMID:16602821
- Hectd2: (TS28, knock-in reporter) PMID:24194600
- Hecw1: (TS22, RNA in situ) PMID:14681479
- Heg1: (TS28, knock-in reporter) PMID:24194600
- Hells: (TS28, RNA in situ) PMID:15226823
- Helz2: (TS22, RNA in situ) PMID:14681479
- Hemgn: (TS28, knock-in reporter) PMID:24194600
- Herc3: (TS28, RNA in situ) PMID:16602821; (TS23, RNA in situ) PMID:16602821
- Hes1: (TS28, RT-PCR) PMID:20235092; (TS25, RT-PCR) PMID:20235092; 3 more
- Hes3: (TS22, RNA in situ) PMID:14681479
- Hes5: (TS28, RNA in situ) PMID:16602821; (TS23, RNA in situ) PMID:16602821
- Hes6: (TS28, RNA in situ) PMID:19968968; (TS28, RNA in situ) PMID:16602821; 3 more
- Hexb (hexosaminidase B): (TS22, RNA in situ) PMID:14681479; (TS28, knock-in reporter) PMID:24194600
- Hey2: (TS22, RNA in situ) PMID:34321999
- Heyl (hairy/enhancer-of-split related with YRPW motif-like): (TS28, knock-in reporter) PMID:24194600
- Hgd: (TS22, RNA in situ) PMID:14681479
- Hgf: (TS28, RT-PCR); (TS23, RNA in situ) PMID:16602821; 1 more
- Hgh1: (TS23, RNA in situ) PMID:16602821; (TS28, RNA in situ) PMID:16602821
- Hgs: (TS28, western) PMID:26115514
- Hgsnat: (TS23, RNA in situ) PMID:16602821; (TS28, RNA in situ) PMID:16602821
- Hhex: (TS28, RNA in situ) PMID:16602821; (TS23, RNA in situ) PMID:16602821
- Hhipl1: (TS28, knock-in reporter) PMID:24194600
- Hibadh: (TS28, knock-in reporter) PMID:24194600; (TS28, RNA in situ) PMID:16602821
- Hif1a (hypoxia inducible factor 1, alpha subunit): (TS28, RNA in situ) PMID:16602821; (TS23, RNA in situ) PMID:16602821
- Hip1r (huntingtin interacting protein 1 related): (TS23, RNA in situ) PMID:24712472; (TS28, RNA in situ) PMID:24712472; 1 more
- Hipk1: (TS26, RNA in situ) PMID:22095214; (TS22, RNA in situ) PMID:22095214
- Hipk2: (TS22, RNA in situ) PMID:14681479
- Hira: (TS23, RNA in situ) PMID:16602821; (TS28, immunohistochemistry) PMID:14614146; 2 more
- Hivep2: (TS28, RNA in situ) PMID:14624490
- Hk1: (TS22, RNA in situ) PMID:14681479
- Hk2 (hexokinase 2): (TS22, RNA in situ) PMID:14681479
- Hlf: (TS22, RNA in situ) PMID:14681479
- Hmbs: (TS22, RNA in situ) PMID:14681479; (TS28, knock-in reporter) PMID:24194600
- Hmga1: (TS28, knock-in reporter) PMID:24194600
- Hmgcll1 (3-hydroxymethyl-3-methylglutaryl-Coenzyme A lyase-like 1): (TS22, RNA in situ) PMID:14681479
- Hmgcs1 (3-hydroxy-3-methylglutaryl-Coenzyme A synthase 1): (TS22, RNA in situ) PMID:14681479
- Hmgn1: (TS22, RNA in situ) PMID:14681479
- Hmox2: (TS22, RNA in situ) PMID:14681479
- Hnf1b: (TS22, RNA in situ) PMID:14681479
- Hnf4a: (TS22, RNA in situ) PMID:14681479
- Hnrnpa1: (TS27, RNA in situ) PMID:16033648
- Hnrnpa3: (TS27, RNA in situ) PMID:16033648
- Hnrnpab: (TS28, knock-in reporter) PMID:24194600; (TS23, RNA in situ) PMID:16602821; 2 more
- Hnrnpc: (TS27, RNA in situ) PMID:16033648
- Hnrnpd: (TS27, RNA in situ) PMID:16033648; (TS28, RNA in situ) PMID:16602821; 1 more
- Hnrnpdl: (TS27, RNA in situ) PMID:16033648; (TS22, RNA in situ) PMID:14681479; 2 more
- Hnrnpf: (TS27, RNA in situ) PMID:16033648
- Hnrnph1: (TS27, RNA in situ) PMID:16033648
- Hnrnph2: (TS27, RNA in situ) PMID:16033648
- Hnrnph3: (TS28, RNA in situ) PMID:16602821; (TS23, RNA in situ) PMID:16602821
- Hnrnpk: (TS27, RNA in situ) PMID:16033648
- Hnrnpl: (TS27, RNA in situ) PMID:16033648
- Hnrnpll: (TS27, RNA in situ) PMID:16033648
- Hnrnpr: (TS27, RNA in situ) PMID:16033648
- Homer1: (TS28, RNA in situ) PMID:16602821; (TS23, RNA in situ) PMID:16602821; 4 more
- Homer2: (TS22, immunohistochemistry) PMID:32070057; (TS28, immunohistochemistry) PMID:32070057; 1 more
- Homer3: (TS22, RNA in situ) PMID:32070057; (TS28, immunohistochemistry) PMID:32070057; 1 more
- Hopx: (TS24, RNA in situ) PMID:15142957
- Hoxa2: (TS22, RNA in situ) PMID:14681479
- Hoxa9: (TS23, RNA in situ) PMID:16602821; (TS28, RNA in situ) PMID:16602821
- Hoxc5: (TS28, RNA in situ) PMID:16602821; (TS23, RNA in situ) PMID:16602821
- Hoxc8 (homeobox C8): (TS28, RT-PCR)
- Hpgds: (TS22, RNA in situ) PMID:14681479
- Hprt1: (TS23, RNA in situ) PMID:16602821; (TS22, RNA in situ) PMID:14681479; 1 more
- Hrk: (TS28, RNA in situ) PMID:9555074; (TS28, RNA in situ) PMID:17535852; 1 more
- Hs3st1: (TS22, RNA in situ) PMID:14681479; (TS27, RT-PCR) PMID:15944372; 2 more
- Hs3st2: (TS24, RT-PCR) PMID:15944372; (TS27, RT-PCR) PMID:15944372; 2 more
- Hs3st3b1: (TS27, RT-PCR) PMID:15944372; (TS24, RT-PCR) PMID:15944372; 1 more
- Hs3st4: (TS27, RT-PCR) PMID:15944372; (TS24, RT-PCR) PMID:15944372; 2 more
- Hs3st6: (TS22, RNA in situ) PMID:14681479
- Hs6st1: (TS24, RT-PCR) PMID:15944372; (TS28, RT-PCR) PMID:15944372; 2 more
- Hs6st2: (TS24, RT-PCR) PMID:15944372; (TS27, RT-PCR) PMID:15944372; 1 more
- Hs6st3: (TS27, RT-PCR) PMID:15944372; (TS24, RT-PCR) PMID:15944372; 1 more
- Hsd17b10 (hydroxysteroid (17-beta) dehydrogenase 10): (TS22, RNA in situ) PMID:14681479
- Hsd17b4: (TS22, RNA in situ) PMID:14681479
- Hsd3b1 (hydroxy-delta-5-steroid dehydrogenase, 3 beta- and steroid delta-isomerase 1): (TS22, RNA in situ) PMID:14681479
- Hsd3b4: (TS22, RNA in situ) PMID:14681479
- Hsd3b8: (TS22, RNA in situ) PMID:14681479
- Hsd3b9: (TS22, RNA in situ) PMID:14681479
- Hsf1: (TS28, knock-in reporter) PMID:24194600
- Hsf2: (TS28, knock-in reporter) PMID:24194600
- Hsp90ab1 (heat shock protein 90 alpha (cytosolic), class B member 1): (TS28, RNA in situ) PMID:16602821; (TS23, RNA in situ) PMID:16602821
- Hspa12a (heat shock protein family A (Hsp70) member 12A): (TS23, RNA in situ) PMID:16602821; (TS28, RNA in situ) PMID:16602821
- Hspa12b: (TS23, RNA in situ) PMID:16602821; (TS28, RNA in situ) PMID:16602821
- Hspa1l: (TS28, RT-PCR)
- Hspa4l: (TS28, RT-PCR)
- Hspa5: (TS28, RT-PCR); (TS28, RT-PCR) PMID:17890727; 1 more
- Hspb1: (TS28, RT-PCR)
- Hspb7: (TS22, RNA in situ) PMID:14681479
- Hspb8 (heat shock protein family B (small) member 8): (TS22, RNA in situ) PMID:22213583; (TS22, RNA in situ) PMID:14681479; 4 more
- Hspg2: (TS28, RT-PCR) PMID:31600777; (TS28, RT-PCR)
- Hsph1: (TS28, RT-PCR)
- Htr1a (5-hydroxytryptamine (serotonin) receptor 1A): (TS24, RNA in situ) PMID:16824687; (TS28, RNA in situ) PMID:16602821; 4 more
- Htr1b: (TS27, RNA in situ) PMID:16824687; (TS28, RT-PCR); 5 more
- Htr1d: (TS27, RNA in situ) PMID:16824687; (TS23, RNA in situ) PMID:16602821; 3 more
- Htr1f: (TS24, RNA in situ) PMID:16824687; (TS23, RNA in situ) PMID:16602821; 6 more
- Htr2a: (TS28, RNA in situ) PMID:16602821; (TS28, RT-PCR)
- Htr2b: (TS28, RNA in situ) PMID:16602821; (TS28, RT-PCR); 1 more
- Htr2c: (TS28, RNA in situ) PMID:16602821; (TS28, western) PMID:28851741; 1 more
- Htr3a: (TS28, RT-PCR); (TS23, RNA in situ) PMID:16602821; 1 more
- Htr4: (TS23, RNA in situ) PMID:16602821; (TS25, immunohistochemistry) PMID:19998416; 2 more
- Htr5a (5-hydroxytryptamine (serotonin) receptor 5A): (TS28, RT-PCR); (TS23, RNA in situ) PMID:16602821; 1 more
- Htr5b: (TS28, RNA in situ) PMID:16602821; (TS23, RNA in situ) PMID:16602821; 1 more
- Htr7: (TS28, RT-PCR); (TS28, knock-in reporter); 1 more
- Htra1 (HtrA serine peptidase 1): (TS24, RNA in situ) PMID:15142957; (TS26, RT-PCR) PMID:15557215
- Iars1: (TS22, RNA in situ) PMID:14681479
- Iars2: (TS22, RNA in situ) PMID:14681479
- Icam2: (TS28, RNA in situ) PMID:16602821; (TS23, RNA in situ) PMID:16602821
- Icmt: (TS28, northern) PMID:12105862
- Id1 (inhibitor of DNA binding 1, HLH protein): (TS28, RT-PCR); (TS24, RNA in situ) PMID:1426618
- Id2: (TS28, RNA in situ) PMID:15226823
- Id3: (TS22, RNA in situ) PMID:34321999; (TS23, RNA in situ) PMID:15084498
- Ide: (TS22, RNA in situ) PMID:14681479
- Idh1: (TS22, RNA in situ) PMID:14681479
- Idh2: (TS22, RNA in situ) PMID:14681479; (TS28, RT-PCR); 1 more
- Idh3a: (TS22, RNA in situ) PMID:14681479
- Idh3b: (TS22, RNA in situ) PMID:14681479
- Idh3g: (TS22, RNA in situ) PMID:14681479
- Idi1: (TS22, RNA in situ) PMID:14681479
- Ido1: (TS28, RT-PCR) PMID:23786539
- Ier5: (TS23, RNA in situ) PMID:16602821; (TS28, RNA in situ) PMID:16602821
- Ifi44: (TS23, RNA in situ) PMID:16602821; (TS28, RNA in situ) PMID:16602821
- Ifit1: (TS22, RNA in situ) PMID:14681479
- Ifit2: (TS22, RNA in situ) PMID:14681479
- Ifnar1: (TS23, RNA in situ) PMID:16602821; (TS22, RNA in situ) PMID:14681479; 1 more
- Ifngr2: (TS22, RNA in situ) PMID:14681479
- Ift172: (TS28, knock-in reporter) PMID:24194600
- Ift43: (TS28, knock-in reporter) PMID:24194600
- Ift46: (TS28, RT-PCR) PMID:25722189
- Ift74: (TS28, knock-in reporter) PMID:24194600
- Ift88 (intraflagellar transport 88): (TS28, knock-in reporter) PMID:24194600
- Igdcc3: (TS28, RNA in situ) PMID:16602821; (TS23, RNA in situ) PMID:16602821
- Igdcc4 (immunoglobulin superfamily, DCC subclass, member 4): (TS28, RNA in situ) PMID:10708514
- Igf1: (TS28, RNA in situ) PMID:16602821
- Igf1r: (TS28, RT-PCR)
- Igf2: (TS28, RT-PCR); (TS22, RNA in situ) PMID:14681479
- Igf2bp1: (TS27, RNA in situ) PMID:16033648
- Igf2bp3: (TS28, RNA in situ) PMID:15226823; (TS27, RNA in situ) PMID:16033648
- Igf2r: (TS28, RT-PCR)
- Igfbp2: (TS23, RNA in situ) PMID:16602821; (TS28, RT-PCR) PMID:12834871; 1 more
- Igfbp3: (TS28, knock-in reporter) PMID:24194600
- Igfbp5: (TS23, RNA in situ) PMID:16602821; (TS28, RNA in situ) PMID:16602821
- Igfbp7 (insulin-like growth factor binding protein 7): (TS28, RT-PCR)
- Igfbpl1: (TS26, RNA in situ) PMID:17175204; (TS27, RNA in situ) PMID:17175204; 4 more
- Igh-V7183: (TS28, RT-PCR)
- Igkc: (TS28, RT-PCR)
- Igsf11: (TS28, knock-in reporter) PMID:24194600
- Igsf21: (TS28, western) PMID:28864826
- Igsf9: (TS28, RNA in situ) PMID:18268009
- Iho1: (TS28, knock-in reporter) PMID:24194600
- Ikzf2: (TS26, western) PMID:31712124; (TS24, immunohistochemistry) PMID:31712124; 3 more
- Ikzf4: (TS28, RNA in situ) PMID:10218586; (TS28, RNA in situ) PMID:16602821; 1 more
- Ikzf5: (TS28, knock-in reporter) PMID:24194600
- Il10rb: (TS22, RNA in situ) PMID:14681479
- Il12a: (TS28, knock-in reporter) PMID:24194600
- Il17b: (TS28, RNA in situ) PMID:11738356
- Il2rg: (TS28, RT-PCR)
- Il34: (TS28, RT-PCR) PMID:20504948
- Il6st: (TS28, knock-in reporter) PMID:24194600
- Il7: (TS27, RT-PCR) PMID:8873768; (TS28, RT-PCR) PMID:8873768
- Ilf3: (TS27, RNA in situ) PMID:16033648
- Ilk: (TS28, RNA in situ) PMID:15226823; (TS28, RT-PCR); 1 more
- Impa1: (TS28, western) PMID:23205734; (TS22, RNA in situ) PMID:14681479
- Impa2 (inositol monophosphatase 2): (TS22, RNA in situ) PMID:14681479; (TS28, RT-PCR) PMID:17460611; 1 more
- Impact: (TS28, RNA in situ) PMID:9256468
- Impdh2: (TS22, RNA in situ) PMID:14681479
- Ing2: (TS28, knock-in reporter) PMID:24194600
- Inhbb: (TS28, knock-in reporter) PMID:24194600
- Inka2: (TS28, RNA in situ) PMID:26292052; (TS28, knock-in reporter) PMID:36301793
- Inmt: (TS22, RNA in situ) PMID:14681479
- Ino80d: (TS28, knock-in reporter) PMID:24194600
- Inpp5a: (TS28, knock-in reporter) PMID:26051944
- Inpp5f: (TS24, RNA in situ) PMID:15964807; (TS28, RNA in situ) PMID:21424340
- Inpp5k: (TS28, immunohistochemistry) PMID:38559586
- Inppl1: (TS22, RNA in situ) PMID:14681479
- Ins2: (TS28, RT-PCR)
- Insig2: (TS23, RNA in situ) PMID:16602821; (TS28, RNA in situ) PMID:16602821
- Insl5: (TS28, RNA in situ) PMID:15226823
- Insm1: (TS22, RNA in situ) PMID:14681479
- Insm2: (TS28, immunohistochemistry) PMID:21343251; (TS28, RNA in situ) PMID:21343251; 2 more
- Insr: (TS25, RT-PCR) PMID:32173454
- Ints10: (TS28, knock-in reporter) PMID:24194600
- Ints12: (TS28, knock-in reporter) PMID:24194600
- Intu (inturned planar cell polarity protein): (TS28, RNA in situ) PMID:16602821; (TS23, RNA in situ) PMID:16602821
- Invs (inversin): (TS23, RNA in situ) PMID:21267068
- Ip6k2: (TS28, RNA in situ) PMID:15226823; (TS22, RNA in situ) PMID:14681479
- Ipo13: (TS27, immunohistochemistry) PMID:23605716; (TS25, immunohistochemistry) PMID:23605716
- Ipo8: (TS28, knock-in reporter) PMID:24194600; (TS28, RNA in situ) PMID:16602821; 1 more
- Ipo9: (TS27, immunohistochemistry) PMID:23605716; (TS25, immunohistochemistry) PMID:23605716
- Ipp: (TS28, knock-in reporter) PMID:24194600
- Iqsec1 (IQ motif and Sec7 domain 1): (TS27, western) PMID:20547133; (TS28, western) PMID:20547133
- Irak2: (TS28, knock-in reporter) PMID:24194600
- Irak4: (TS23, RNA in situ) PMID:16602821; (TS28, RNA in situ) PMID:16602821
- Irf9: (TS28, RT-PCR)
- Irgm1: (TS28, RT-PCR)
- Irs1: (TS28, RT-PCR)
- Irx2: (TS22, RNA in situ) PMID:14681479
- Irx3: (TS28, RNA in situ) PMID:16602821; (TS23, RNA in situ) PMID:16602821
- Isca1: (TS28, knock-in reporter) PMID:24194600
- Islr2: (TS22, RNA in situ) PMID:14681479; (TS28, RNA in situ) PMID:15226823; 2 more
- Itch: (TS28, knock-in reporter) PMID:24194600
- Itga2: (TS28, RT-PCR)
- Itga3: (TS22, RNA in situ) PMID:14681479; (TS28, RNA in situ) PMID:16602821; 2 more
- Itga4: (TS22, RNA in situ) PMID:14681479; (TS28, RT-PCR)
- Itga5: (TS28, RT-PCR)
- Itga6 (integrin alpha 6): (TS28, RT-PCR)
- Itga7: (TS28, RT-PCR)
- Itga8 (integrin alpha 8): (TS28, knock-in reporter) PMID:24194600
- Itgb1 (integrin beta 1 (fibronectin receptor beta)): (TS23, RNA in situ) PMID:16602821; (TS28, RT-PCR); 1 more
- Itgb2: (TS28, RT-PCR)
- Itgb4: (TS28, RT-PCR)
- Itgb5: (TS28, RT-PCR)
- Itln1: (TS28, immunohistochemistry) PMID:15222482
- Itm2b: (TS23, RNA in situ) PMID:16602821; (TS28, RNA in situ) PMID:16602821
- Itm2c: (TS28, RNA in situ) PMID:16602821; (TS23, RNA in situ) PMID:16602821
- Itpa: (TS22, RNA in situ) PMID:14681479
- Itpk1: (TS28, knock-in reporter) PMID:19482943; (TS22, RNA in situ) PMID:14681479; 1 more
- Itsn1: (TS22, RNA in situ) PMID:14681479; (TS28, RNA in situ) PMID:23447614
- Itsn2: (TS28, RNA in situ) PMID:16602821; (TS23, RNA in situ) PMID:16602821
- Ivd: (TS22, RNA in situ) PMID:14681479
- Iws1 (IWS1, SUPT6 interacting protein): (TS28, immunohistochemistry) PMID:30208029
- Jag1: (TS28, RNA in situ) PMID:16602821; (TS23, RNA in situ) PMID:16602821
- Jag2: (TS28, RNA in situ) PMID:16602821; (TS28, knock-in reporter) PMID:24194600
- Jak1 (Janus kinase 1): (TS28, RT-PCR)
- Jak2: (TS28, RT-PCR)
- Jak3: (TS28, RT-PCR)
- Jam2: (TS22, RNA in situ) PMID:14681479; (TS28, knock-in reporter) PMID:24194600
- Jam3: (TS28, knock-in reporter) PMID:24194600
- Jarid2: (TS22, RNA in situ) PMID:14681479
- Jmjd6: (TS28, RNA in situ) PMID:16602821; (TS23, RNA in situ) PMID:16602821
- Jmjd7: (TS22, RNA in situ) PMID:14681479
- Jph4: (TS23, RNA in situ) PMID:16602821; (TS28, RNA in situ) PMID:16602821
- Jtb: (TS28, knock-in reporter) PMID:24194600
- Jun: (TS22, RNA in situ) PMID:14681479; (TS28, RT-PCR)
- Junb: (TS28, knock-in reporter) PMID:24194600
- Jund: (TS22, RNA in situ) PMID:14681479; (TS28, RT-PCR)
- Jup: (TS28, knock-in reporter) PMID:24194600; (TS28, RT-PCR)
- Kantr: (TS28, knock-in reporter) PMID:26034286
- Kars1: (TS28, knock-in reporter) PMID:24194600; (TS22, RNA in situ) PMID:14681479
- Kat6a: (TS28, knock-in reporter) PMID:24646517
- Kat6b: (TS28, knock-in reporter) PMID:21804188; (TS23, RNA in situ) PMID:10821753
- Katnb1: (TS28, knock-in reporter) PMID:24194600
- Kcna1: (TS22, RNA in situ) PMID:9671659; (TS22, immunohistochemistry) PMID:9671659; 1 more
- Kcnab2: (TS28, RT-PCR); (TS23, RNA in situ) PMID:16602821; 1 more
- Kcnab3: (TS23, RNA in situ) PMID:16602821; (TS28, RNA in situ) PMID:16602821
- Kcnb1: (TS28, knock-in reporter) PMID:24194600
- Kcnb2: (TS22, RNA in situ) PMID:20015959
- Kcnc1: (TS28, RT-PCR) PMID:21912965
- Kcnc2 (potassium voltage gated channel, Shaw-related subfamily, member 2): (TS28, RT-PCR) PMID:21912965
- Kcnc3: (TS28, RT-PCR) PMID:21912965
- Kcnc4: (TS28, RT-PCR) PMID:21912965
- Kcnh1: (TS28, RT-PCR)
- Kcnh2: (TS28, RNA in situ) PMID:14643686
- Kcnh3: (TS24, RNA in situ) PMID:27224923
- Kcnh5: (TS23, RNA in situ) PMID:16602821; (TS28, knock-in reporter); 1 more
- Kcnh7 (potassium voltage-gated channel, subfamily H (eag-related), member 7): (TS28, RNA in situ) PMID:14643686
- Kcnip1: (TS28, RT-PCR) PMID:16112838
- Kcnip2: (TS28, RT-PCR) PMID:16112838
- Kcnip3: (TS28, RT-PCR) PMID:16112838; (TS28, RT-PCR) PMID:11161465; 1 more
- Kcnip4: (TS28, RT-PCR) PMID:16112838; (TS28, RNA in situ) PMID:16602821
- Kcnj10: (TS28, knock-in reporter) PMID:24194600
- Kcnj11: (TS28, knock-in reporter) PMID:24194600
- Kcnj12: (TS28, RT-PCR)
- Kcnj14: (TS28, RNA in situ) PMID:15226823
- Kcnj15: (TS22, RNA in situ) PMID:14681479
- Kcnj2: (TS28, RT-PCR)
- Kcnj3: (TS28, RT-PCR)
- Kcnj4: (TS28, RT-PCR)
- Kcnj5: (TS28, RT-PCR)
- Kcnj6: (TS22, RNA in situ) PMID:14681479; (TS22, RNA in situ) PMID:17953485; 2 more
- Kcnj9: (TS23, RNA in situ) PMID:16602821; (TS28, RT-PCR); 2 more
- Kcnk1: (TS28, RNA in situ) PMID:15226823
- Kcnma1: (TS28, RT-PCR)
- Kcnn1: (TS28, knock-in reporter) PMID:24194600
- Kcnt2: (TS28, immunohistochemistry) PMID:21862448; (TS23, immunohistochemistry) PMID:21862448; 1 more
- Kctd13: (TS28, RT-PCR) PMID:29088697; (TS28, western) PMID:29088697; 2 more
- Kctd15: (TS28, knock-in reporter) PMID:24194600
- Kctd18: (TS28, RNA in situ) PMID:16602821; (TS23, RNA in situ) PMID:16602821
- Kdm1b: (TS22, RNA in situ) PMID:14681479
- Kdm4b (lysine (K)-specific demethylase 4B): (TS23, RNA in situ) PMID:27023172; (TS27, RNA in situ) PMID:27023172; 3 more
- Kdm4c: (TS28, RT-PCR) PMID:27023172
- Kdm5c: (TS27, RT-PCR) PMID:31691806
- Kdm8: (TS28, knock-in reporter) PMID:24194600
- Kdr: (TS28, RT-PCR)
- Kera: (TS23, RNA in situ) PMID:16602821; (TS28, RNA in situ) PMID:16602821
- Khdrbs1 (KH domain containing, RNA binding, signal transduction associated 1): (TS27, RNA in situ) PMID:16033648
- Khdrbs2: (TS27, RNA in situ) PMID:16033648
- Khdrbs3: (TS27, RNA in situ) PMID:16033648
- Khk: (TS23, RNA in situ) PMID:16602821; (TS28, RNA in situ) PMID:16602821
- Kidins220: (TS28, western) PMID:22048169; (TS26, western) PMID:22048169
- Kif11 (kinesin family member 11): (TS22, RNA in situ) PMID:14681479
- Kif15: (TS22, RNA in situ) PMID:14681479; (TS28, RNA in situ) PMID:15226823
- Kif17: (TS28, RNA in situ) PMID:16602821; (TS28, western) PMID:17961552; 2 more
- Kif18a: (TS28, RNA in situ) PMID:16602821; (TS23, RNA in situ) PMID:16602821
- Kif1a: (TS28, western) PMID:9115736
- Kif1b: (TS28, knock-in reporter) PMID:24194600; (TS23, RNA in situ) PMID:16602821; 1 more
- Kif21a: (TS28, knock-in reporter) PMID:24194600
- Kif26b: (TS28, knock-in reporter) PMID:24194600
- Kif3a: (TS28, western) PMID:9115736
- Kif3b: (TS28, immunohistochemistry) PMID:7559760
- Kif3c: (TS28, knock-in reporter) PMID:24194600
- Kif4: (TS22, RNA in situ) PMID:14681479
- Kif5a: (TS23, RNA in situ) PMID:16602821; (TS28, RNA in situ) PMID:16602821; 1 more
- Kif5b (kinesin family member 5B): (TS22, RNA in situ) PMID:14681479
- Kif5c: (TS28, RNA in situ) PMID:15226823
- Kif9: (TS28, RT-PCR) PMID:11483511
- Kifc1: (TS22, RNA in situ) PMID:14681479
- Kifc2: (TS28, western) PMID:9115736
- Kifc3: (TS28, knock-in reporter) PMID:24194600
- Kifc5b: (TS22, RNA in situ) PMID:14681479
- Kirrel1: (TS28, immunohistochemistry) PMID:16874800; (TS24, RNA in situ) PMID:22205279; 1 more
- Kirrel3: (TS28, RNA in situ) PMID:15908127; (TS28, immunohistochemistry) PMID:16874800
- Kit (Kit proto-oncogene receptor tyrosine kinase): (TS25, RNA in situ) PMID:1811937; (TS22, RNA in situ) PMID:14681479
- Kitl: (TS22, RNA in situ) PMID:14681479
- Kiz: (TS23, RNA in situ) PMID:16602821; (TS28, RNA in situ) PMID:16602821
- Kl: (TS26, RT-PCR) PMID:39672006; (TS25, RT-PCR) PMID:39672006; 1 more
- Klc1: (TS23, RNA in situ) PMID:16602821; (TS28, RNA in situ) PMID:16602821
- Klf10: (TS28, RNA in situ) PMID:16602821; (TS23, RNA in situ) PMID:16602821
- Klf13: (TS22, RNA in situ) PMID:14681479
- Klf15: (TS26, RNA in situ) PMID:15953540
- Klf3 (Kruppel-like transcription factor 3 (basic)): (TS28, RT-PCR)
- Klf7: (TS22, RNA in situ) PMID:34321999; (TS28, knock-in reporter) PMID:24194600
- Klhdc2: (TS28, knock-in reporter) PMID:24194600
- Klhdc7a: (TS28, knock-in reporter) PMID:24194600
- Klhl3: (TS28, knock-in reporter) PMID:24194600
- Klk1b4: (TS23, RNA in situ) PMID:16602821; (TS28, RNA in situ) PMID:16602821
- Klk8: (TS28, RNA in situ) PMID:16602821; (TS28, northern) PMID:9487112; 1 more
- Kmt2d: (TS22, RNA in situ) PMID:14681479
- Kmt2e: (TS22, RNA in situ) PMID:14681479
- Kmt5b: (TS28, RNA in situ) PMID:36897941; (TS27, RNA in situ) PMID:36897941
- Kndc1: (TS28, western) PMID:17984326; (TS28, RNA in situ) PMID:17984326
- Kpna1: (TS28, RT-PCR)
- Kpna2: (TS22, RNA in situ) PMID:14681479; (TS28, RT-PCR)
- Kpna4: (TS22, RNA in situ) PMID:14681479
- Kpnb1: (TS25, immunohistochemistry) PMID:23605716; (TS27, immunohistochemistry) PMID:23605716
- Kras: (TS28, RT-PCR)
- Kremen1: (TS23, RNA in situ) PMID:21267068; (TS22, RNA in situ) PMID:14681479
- Krit1: (TS23, RNA in situ) PMID:16602821; (TS28, RNA in situ) PMID:16602821; 1 more
- Krr1 (KRR1 small subunit processome component): (TS27, RNA in situ) PMID:16033648
- Krt18: (TS28, RNA in situ) PMID:16602821; (TS23, RNA in situ) PMID:16602821
- Krt19: (TS28, RNA in situ) PMID:16602821; (TS23, RNA in situ) PMID:16602821
- Krtap3-3: (TS28, RNA in situ) PMID:16602821; (TS23, RNA in situ) PMID:16602821
- Kyat1: (TS22, RNA in situ) PMID:14681479; (TS28, knock-in reporter) PMID:24194600
- L1cam: (TS27, immunohistochemistry) PMID:8947026; (TS22, RNA in situ) PMID:14681479
- L2hgdh: (TS22, RNA in situ) PMID:14681479
- Lamb3: (TS28, RT-PCR); (TS23, RNA in situ) PMID:16602821; 1 more
- Lamc1 (laminin, gamma 1): (TS23, RNA in situ) PMID:16602821; (TS22, RNA in situ) PMID:14681479; 1 more
- Lamc3: (TS28, RNA in situ) PMID:16602821; (TS23, RNA in situ) PMID:16602821
- Lamp2: (TS28, RNA in situ) PMID:16602821; (TS23, RNA in situ) PMID:16602821
- Lamtor4: (TS28, RNA in situ) PMID:15226823; (TS26, immunohistochemistry) PMID:32553155
- Lancl1: (TS22, RNA in situ) PMID:14681479
- Lap3: (TS22, RNA in situ) PMID:14681479
- Laptm4a: (TS28, RT-PCR)
- Laptm5: (TS28, RT-PCR)
- Larp6: (TS27, RNA in situ) PMID:16033648
- Larp7: (TS27, RNA in situ) PMID:16033648
- Lars1: (TS22, RNA in situ) PMID:14681479
- Lats2: (TS28, knock-in reporter)
- Lcat: (TS22, RNA in situ) PMID:14681479
- Ldb1: (TS23, RNA in situ) PMID:21267068; (TS23, RNA in situ) PMID:16602821; 2 more
- Ldb3: (TS22, RNA in situ) PMID:14681479
- Ldha: (TS22, RNA in situ) PMID:14681479
- Ldhc: (TS22, RNA in situ) PMID:14681479
- Lef1: (TS22, RNA in situ) PMID:23863479; (TS22, RNA in situ) PMID:14681479; 3 more
- Leng8: (TS28, RNA in situ) PMID:16602821; (TS23, RNA in situ) PMID:16602821
- Lep: (TS28, RT-PCR)
- Lepr: (TS25, RT-PCR) PMID:32173454; (TS28, RT-PCR); 3 more
- Leprotl1: (TS28, knock-in reporter) PMID:24194600
- Letmd1: (TS28, RNA in situ) PMID:15226823
- Lgals3bp: (TS28, RT-PCR)
- Lgi1: (TS28, RT-PCR) PMID:18563303
- Lgi3: (TS26, RT-PCR) PMID:16545924; (TS28, RT-PCR) PMID:16545924; 1 more
- Lgr6: (TS26, RNA in situ) PMID:37651925
- Lhpp: (TS28, western) PMID:36460727
- Lhx1: (TS23, RNA in situ) PMID:16602821; (TS28, RNA in situ) PMID:16602821; 2 more
- Lhx2: (TS23, RNA in situ) PMID:16602821; (TS28, RNA in situ) PMID:16602821; 4 more
- Lhx3: (TS28, RNA in situ) PMID:16602821; (TS22, RNA in situ) PMID:14681479; 1 more
- Lhx4: (TS27, RNA in situ) PMID:15618518; (TS22, RNA in situ) PMID:14681479; 1 more
- Lhx5: (TS28, RNA in situ) PMID:16602821; (TS22, RNA in situ) PMID:14681479; 1 more
- Lhx6: (TS23, RNA in situ) PMID:16602821; (TS28, RNA in situ) PMID:16602821; 4 more
- Lhx9: (TS28, RNA in situ) PMID:16602821; (TS23, RNA in situ) PMID:16602821; 3 more
- Lig1: (TS22, RNA in situ) PMID:14681479
- Lima1 (LIM domain and actin binding 1): (TS28, knock-in reporter) PMID:24194600
- Limch1: (TS23, RNA in situ) PMID:16602821; (TS28, RNA in situ) PMID:16602821; 1 more
- Limd2: (TS23, RNA in situ) PMID:16602821; (TS28, RNA in situ) PMID:16602821
- Limk1: (TS28, RT-PCR)
- Limk2: (TS28, immunohistochemistry) PMID:16399995
- Lims1: (TS23, RNA in situ) PMID:16602821; (TS28, RNA in situ) PMID:16602821
- Lin28a: (TS28, western) PMID:12798299
- Lin28b: (TS28, knock-in reporter) PMID:24194600
- Lingo1: (TS28, RNA in situ) PMID:16602821; (TS23, RNA in situ) PMID:16602821; 3 more
- Liph: (TS27, RT-PCR) PMID:22465231; (TS26, RT-PCR) PMID:22465231; 2 more
- Litaf: (TS28, RNA in situ) PMID:15226823
- Lix1 (limb and CNS expressed 1): (TS22, RNA in situ) PMID:14681479
- Llgl1: (TS22, RNA in situ) PMID:14681479
- Lmbr1l: (TS28, knock-in reporter)
- Lmf1 (lipase maturation factor 1): (TS26, RT-PCR) PMID:25302068
- Lmnb1: (TS28, RNA in situ) PMID:15226823; (TS28, RT-PCR)
- Lmo1: (TS26, RNA in situ) PMID:1507224; (TS24, RNA in situ) PMID:24952961; 2 more
- Lmo2: (TS22, RNA in situ) PMID:14681479
- Lmo3: (TS26, RNA in situ) PMID:1507224
- Lmo4: (TS23, RNA in situ) PMID:19111533; (TS28, immunohistochemistry) PMID:15805422; 4 more
- Lmx1a: (TS28, RNA in situ) PMID:12351192
- Lnx1: (TS28, RNA in situ) PMID:11922143
- Lnx2: (TS28, RNA in situ) PMID:11922143
- Lpar1: (TS28, RNA in situ) PMID:30847983; (TS28, RNA in situ) PMID:16602821; 14 more
- Lpar2: (TS26, RT-PCR) PMID:30847983; (TS26, RT-PCR) PMID:22465231; 9 more
- Lpar3: (TS28, RNA in situ) PMID:16602821; (TS27, RT-PCR) PMID:22465231; 4 more
- Lpar4: (TS28, western) PMID:41411209; (TS28, RT-PCR) PMID:30847983; 8 more
- Lpar5: (TS26, RT-PCR) PMID:22465231; (TS28, RT-PCR) PMID:22465231; 2 more
- Lpar6: (TS27, RT-PCR) PMID:22465231; (TS27, RT-PCR) PMID:30847983; 8 more

Structure: hippocampus
Identifier: EMAPA:32845
Parent terms: part of telencephalon; part of hippocampal formation
Child terms with annotated genes: hippocampus marginal layer (8); hippocampus ventricular layer (30); hippocampus region (623); fimbria hippocampus (45); hippocampus layer (362); hippocampus alveus (4)
